Organism: Xenopus tropicalis
Source: Alliance of Genome Resources disease annotations
Evidence codes: IEA electronic annotation

Associated genes (1):
- dtna (dystrobrevin alpha): implicated via orthology, IEA based on DTNA (Hsa)

Disease: myopathy with myalgia, increased serum creatine kinase, and with or without episodic rhabdomyolysis 2
A muscular disease characterized by myalgia, muscle cramps, exercise intolerance, and increased serum creatine kinase with onset between the first and fourth decades of life that has material basis in heterozygous mutation in the DTNA gene on chromosome 18q12.
Identifier: DOID:0061184
Synonyms: MMCKR2
Parent terms: is a autosomal dominant disease; is a Myopathy with myalgia, increased serum creatine kinase, and with or without episodic rhabdomyolysis
